Set: regulation of biosynthetic process of antibacterial peptides active against Gram-negative bacteria (GO:0002813)
Species: Drosophila melanogaster
Database: FlyEnrichr library GO Biological Process 2018
Set type: genes annotated to a Gene Ontology biological process

Genes (14):
- casp (caspar)
- Diap2 (Death-associated inhibitor of apoptosis 2)
- Dif (Dorsal-related immunity factor)
- dl (dorsal)
- dnr1 (defense repressor 1)
- Dredd (Death related ced-3/Nedd2-like caspase)
- Dro (Drosocin)
- imd (immune deficiency)
- key (kenny)
- PGRP-LC (Peptidoglycan recognition protein LC)
- Rel (Relish)
- SPE (Spatzle-Processing Enzyme)
- Tab2 (TAK1-associated binding protein 2)
- Tak1 (TGF-beta activated kinase 1)
